Organism: Homo sapiens
Source: miEAA, Cellular miRNAome Highly expressed mature

microRNAs (8):
- hsa-miR-148a-3p
- hsa-miR-21-5p
- hsa-miR-26a-5p
- hsa-miR-302a-5p
- hsa-miR-302b-3p
- hsa-miR-302d-3p
- hsa-miR-372-3p
- hsa-miR-92a-3p

microRNA set: Highly expressed in Mesoderm progenitor derived
